Relations of Homo sapiens PPP1R3A in MSigDB transcription factor motif sets, through Pathway Commons

PPP1R3A has its expression controlled by CEBPA; HNF1A; MEF2A; POU6F1; RORA; TBP.